ARHGEF26-AS1
Homo sapiens, Enrichr library lncHUB lncRNA Co-Expression

Set type: genes whose expression correlates most with the named gene across public RNA-seq samples
Resource: https://amp.pharm.mssm.edu/lnchub/

Genes (100):
GALNT13, FEZ1, SPARCL1, NRXN1, PHYHIPL, NCAM1, CADM2, THRA, ATP1A2, GPM6A, PCDHGA1, IQCK, ENHO, SNN, PCDHGA4, RFTN2, PCDHGA10, RND2, SLC1A3, RAB41, CPE, PPP2R2B, ADCY2, PEA15, LSAMP,
DCLK2, PCDHGA2, ADGRB3, CDH10, PLEKHB1, PCDHGA9, ASTN1, GPR75, PSD2, ADCYAP1R1, PCDHGC4, CTNND2, FAM168A, FAM107A, PCDHGB1, TTYH1, PCDHGA6, PCDHGA7, SALL2, GRIK4, NDRG2, TSC22D4, RFX4, PCDHGB4, SCD5,
PCDHGA11, JAKMIP2, AMER2, MRO, CACNG7, BAALC, KLHL32, GPRC5B, MIR9-1HG, QKI, ATP1B2, IL17D, PCDHGB5, PCDHGC5, GPM6B, FAM181B, NTRK2, SYT11, FMN2, FRMPD3, WASF3, PCDHGB7, FUT9, PCDHGA8, HEPN1,
PCDHGA12, ALDOC, PCDHGA3, APC2, HEPACAM, DNAJC18, LUZP2, PCDHGB2, MTSS2, KCNJ10, ATP6V1G2, MLC1, DTNA, B3GAT1, PCDHGB6, PCDHGA5, PCDHGB3, KCNN3, PCYT1B, JAM2, GFAP, TMOD2, CDH20, SMIM45, VXN
